GO term: positive regulation of synapse maturation
Species: Sus scrofa
Database: Gene Ontology annotations
Description: Any process that increases the extent of synapse maturation, the process that organizes a synapse so that it attains its fully functional state.
Identifier: GO:0090129
Parent terms: is a positive regulation of developmental process; is a positive regulation of cellular component organization; is a regulation of synapse maturation
Regulates: positively regulates synapse maturation
Aspect: biological process
Evidence codes: IEA electronic annotation; ISS sequence or structural similarity

Genes annotated directly (4):
- CDC20 (cell division cycle 20): involved in, ISS
- DAB2IP (DAB2 interacting protein): involved in, IEA
- NEURL1 (neuralized E3 ubiquitin protein ligase 1): involved in, IEA
- NEUROD2 (neuronal differentiation 2): involved in, IEA
